Cppap
Caenorhabditis elegans, WormBase anatomy annotations

embryonic cell

Identifier: WBbt:0006700
Parent terms: is a embryonic cell

Genes expressed here (4):
- hlh-2 (Helix-loop-helix protein hlh-2): WBPaper00002826
- hcp-3 (Histone H3-like centromeric protein hcp-3): uncertain, WBPaper00005281
- nhr-2 (Nuclear hormone receptor family member nhr-2): WBPaper00002779
- pal-1 (Homeobox protein pal-1): WBPaper00004499

Genes expressed here: WBPaper00040986 (18):
attf-4, C25D7.10, C50F7.5, cdc-5L, ceh-21, die-1, dsl-1, egl-27, egl-5, elt-6, fkh-4, lin-26, mab-5, myrf-2, R144.3, rad-54.L2, sup-37, tlp-1
